microRNA set: amino acid catabolic process (GO:0009063)
Species: Homo sapiens
Database: miEAA, GO Annotations indirect mature

microRNAs (37):
hsa-let-7b-5p, hsa-miR-103a-3p, hsa-miR-10a-5p, hsa-miR-125b-5p, hsa-miR-1827, hsa-miR-18a-5p, hsa-miR-25-3p, hsa-miR-3190-5p, hsa-miR-3675-3p, hsa-miR-3926, hsa-miR-3929, hsa-miR-4478, hsa-miR-4649-3p, hsa-miR-4684-5p, hsa-miR-4722-5p, hsa-miR-4768-3p, hsa-miR-485-5p, hsa-miR-548s, hsa-miR-564, hsa-miR-5690, hsa-miR-615-3p, hsa-miR-665, hsa-miR-6720-3p, hsa-miR-6746-5p, hsa-miR-6771-3p,
hsa-miR-6771-5p, hsa-miR-6808-5p, hsa-miR-6849-3p, hsa-miR-6884-5p, hsa-miR-6893-5p, hsa-miR-7-5p, hsa-miR-7160-5p, hsa-miR-7977, hsa-miR-891a-3p, hsa-miR-92a-3p, hsa-miR-92b-3p, hsa-miR-940
